# Regulation Of TP53 Activity R-HSA-5633007

Organism: Homo sapiens
Source: Enrichr library Reactome 2022
Set type: genes taking part in a curated pathway
Resource: https://reactome.org/download-data

Genes (157):
CSNK2A2, ATM, MRE11, UBC, PRR5, CHEK2, MAPKAP1, PRKAB2, CDK5R1, RAD9A, TAF13, TAF10, DYRK2, TTC5, KAT6A, RAD9B, BANP, NOC2L, HIPK1, MEAF6, MAPK11, RAD50, PHF20, POU4F2, CDK2,
CCNA1, PML, L3MBTL1, WRN, TAF12, PRKAG1, TAF3, RMI1, EP300, CHD3, EXO1, DAXX, HDAC2, KMT5A, TAF7L, RFC2, ZNF385A, DNA2, CSNK2B, PLK3, RFC5, RBBP4, CHEK1, CDKN2A, MDM2,
USP2, RNF34, AKT2, RRAD, ARTN, TP53BP2, TAF15, PRKAA1, TAF11, DPEP3, RFFL, ING3, RPS27A, HIPK2, SETD9, HDAC1, PPP1R13L, PDPK1, RPA3, TAF1, UBB, MTOR, MAP2K6, POLR1A, PIP4P1,
TAF9, STK11, BRD7, POU4F1, CDK5, PRKAB1, BRD1, MAPK14, PDZD2, SGK1, MTA2, AKT1, ING5, RBBP7, SSRP1, BRCA1, TPX2, RHNO1, RFC3, SMYD2, GATAD2B, PRMT5, UBA52, TBP, KAT5,
GATAD2A, POLR1B, TP73, EHMT2, RAD17, TAF2, USP7, CCNG1, PIP4K2A, CHD4, TAF7, PPP2CB, TP53INP1, BRPF3, JMY, TAF5, SERPINA2, PRDM1, RICTOR, EHMT1, MAPKAPK5, TAF4, PRKAA2, TAF9B, BARD1,
TP53, AKT3, PPP1R13B, CDK1, PRKAG2, PIP4K2B, CCNA2, RMI2, PPP2R1B, TAF1L, NUAK1, HUS1, RFC4, ATRIP, MLST8, BRIP1, PIP4K2C, TP53RK, TOPBP1, PPP2CA, SUPT16H, PPP2R5C, PPP2R1A, BLM, TP63,
MDM4, TAF6, AURKB, PRKAG3, RBBP8, TOP3A, AURKA
